Zinc fingers matrin-type (ZMAT)
Homo sapiens, HGNC gene groups

Genes encoding proteins that contain U1-type zinc finger domains, a family of C2H2-type zinc fingers present in matrin, U1 small nuclear ribonucleoprotein C and other RNA-binding proteins.

Identifier: HGNC group 84
Parent terms: subgroup of Zinc fingers

Members (30):
- RBM20 (RNA binding motif protein 20)
- SF3A2 (splicing factor 3a subunit 2)
- ZNF622 (zinc finger protein 622)
- ZFHX2 (zinc finger homeobox 2)
- ZFR (zinc finger RNA binding protein)
- ZFHX3 (zinc finger homeobox 3)
- ZFHX4 (zinc finger homeobox 4)
- ZNF593 (zinc finger protein 593)
- ZFR2 (zinc finger RNA binding protein 2)
- CIZ1 (CDKN1A interacting zinc finger protein 1)
- SCAPER (S-phase cyclin A associated protein in the ER)
- TRIT1 (tRNA isopentenyltransferase 1)
- ZNF385B (zinc finger protein 385B)
- ZMAT5 (zinc finger matrin-type 5)
- MATR3 (matrin 3)
- ZNF385A (zinc finger protein 385A)
- ZNF318 (zinc finger protein 318)
- ZMAT3 (zinc finger matrin-type 3)
- SNRPC (small nuclear ribonucleoprotein polypeptide C)
- ZNF638 (zinc finger protein 638)
- ZNF407 (zinc finger protein 407)
- ZNF830 (zinc finger protein 830)
- WBP4 (WW domain binding protein 4)
- ZMAT4 (zinc finger matrin-type 4)
- ZNF385C (zinc finger protein 385C)
- ZMAT1 (zinc finger matrin-type 1)
- ZNF385D (zinc finger protein 385D)
- DNAJC21 (DnaJ heat shock protein family (Hsp40) member C21)
- ZMAT2 (zinc finger matrin-type 2)
- ZNF346 (zinc finger protein 346)
